Organism: Mus musculus
Source: miEAA, GO Annotations indirect mature

microRNAs (22):
- mmu-let-7b-5p
- mmu-miR-105
- mmu-miR-124-3p
- mmu-miR-129-1-3p
- mmu-miR-129-2-3p
- mmu-miR-136-5p
- mmu-miR-150-5p
- mmu-miR-1896
- mmu-miR-291a-3p
- mmu-miR-294-3p
- mmu-miR-295-3p
- mmu-miR-302a-3p
- mmu-miR-302b-3p
- mmu-miR-302d-3p
- mmu-miR-3062-5p
- mmu-miR-3064-5p
- mmu-miR-3085-3p
- mmu-miR-34b-5p
- mmu-miR-5127
- mmu-miR-532-3p
- mmu-miR-743a-3p
- mmu-miR-743b-3p

microRNA set: positive regulation of adenosine receptor signaling pathway (GO:0060168)
